# Refractory Classic Hodgkin Lymphoma

Organism: Homo sapiens
Source: Harmonizome dataset DisGeNET Gene-Disease Associations
Set type: disease
Association: gene-disease associations curated from genetic association studies
Measurement: genetic association by data aggregation from genome-wide association and other genetic association studies

Genes (14):
CASP1, CD274, CES2, HDC, PDCD1, PDCD1LG2, PDS5B, PIK3CD, RPL17, RPL17-C18orf32, SCT, SNCA, SPATA2, TNFRSF8

Link: https://www.disgenet.org/browser/0/1/0/C4524856
